Bovine coronavirus: curated Gene Ontology annotations
Source: UniProt-GOA
Evidence codes: IPI physical interaction

identical protein binding (molecular function, GO:0042802)
- HE (Hemagglutinin-esterase): enables, IPI with UniProtKB:Q2EEZ0 PMID:18550812
